StemCell_Chow06_57genes
Homo sapiens, GeneSigDB

Table 1. Summary of genes differentially expressed in C666-1 RASSF1A-transfected clones High-density oligonucleotide microarray was performed on the parental C666-1 cells  vector-transfected clones and two RASSF1A-expressing C666-1 clones  #20 and #22 (Chow et al.  2004). Cells were harvested at 50–70% confluency and total RNA was extracted using RNeasy Mini Kit (Qiagen  Valencia  CA  USA). In total  10 g of RNA was subjected to double-stranded cDNA synthesis and in vitro transcription according to the manufacturer's recommendation (Affymetrix  Santa Clara  CA  USA). The purified biotinylated cRNA transcripts was chemically fragmented and hybridized to the U133A arrays  according to the manufacturer's instructions. The Genechip Fluidics Station 400 (Affymetrix) was used for washing and staining of the Human U133A arrays. Arrays were scanned by the GeneChip GeneArray Scanner (Affymetrix). The raw image DAT data files were processed using Affymetrix MAS 5.0. Normalization of arrays and model-based analysis of oligonucleotide arrays were performed using dChip (http://www.dchip.org/). Genes whose signals were increased (I) or decreased (D) by more than two-fold with P<0.001 in both #20 and #22 clones were scored as significant (Kang et al.  2003). Molecular functions of the genes were classified according to The Cancer Genome Anatomy Project (http://cgap.nci.nih.gov.ezp-prod1.hul.harvard.edu/)

Tissue: Stem Cell
Study organism: Human
Platform: affy_U133A
Source paper: PMID 16116475, Table11

Genes (57):
- P4HB (prolyl 4-hydroxylase subunit beta)
- PPP1CA (protein phosphatase 1 catalytic subunit alpha)
- NDUFS8 (NADH:ubiquinone oxidoreductase core subunit S8)
- COX7B (cytochrome c oxidase subunit 7B)
- RNF114 (ring finger protein 114)
- RUNX3 (RUNX family transcription factor 3)
- INSIG1 (insulin induced gene 1)
- PSMG1 (proteasome assembly chaperone 1)
- GPD1L (glycerol-3-phosphate dehydrogenase 1 like)
- DDB2 (damage specific DNA binding protein 2)
- CHD1 (chromodomain helicase DNA binding protein 1)
- FOXO3 (forkhead box O3)
- NINJ1 (ninjurin 1)
- CARD8 (caspase recruitment domain family member 8)
- EXOSC4 (exosome component 4)
- SS18 (SS18 subunit of BAF chromatin remodeling complex)
- RFC4 (replication factor C subunit 4)
- LSM3 (LSM3 homolog, U6 small nuclear RNA and mRNA degradation associated)
- ARL1 (ARF like GTPase 1)
- BST2 (bone marrow stromal cell antigen 2)
- MBNL1 (muscleblind like splicing regulator 1)
- PTPRN2 (protein tyrosine phosphatase receptor type N2)
- HSPA13 (heat shock protein family A (Hsp70) member 13)
- MFAP1 (microfibril associated protein 1)
- EBAG9 (estrogen receptor binding site associated antigen 9)
- LY6E (lymphocyte antigen 6 family member E)
- RRM2 (ribonucleotide reductase regulatory subunit M2)
- PPIB (peptidylprolyl isomerase B)
- EEF1D (eukaryotic translation elongation factor 1 delta)
- TTF2 (transcription termination factor 2)
- POLR2K (RNA polymerase II, I and III subunit K)
- PRKCSH (PRKCSH beta subunit of glucosidase II)
- PARP2 (poly(ADP-ribose) polymerase 2)
- RSRC2 (arginine and serine rich coiled-coil 2)
- DLG1 (discs large MAGUK scaffold protein 1)
- CELSR2 (cadherin EGF LAG seven-pass G-type receptor 2)
- SNRPD1 (small nuclear ribonucleoprotein D1 polypeptide)
- HERPUD1 (homocysteine inducible ER protein with ubiquitin like domain 1)
- PCLAF (PCNA clamp associated factor)
- MID1 (midline 1)
- BCL3 (BCL3 transcription coactivator)
- PNPLA6 (patatin like domain 6, lysophospholipase)
- LRPAP1 (LDL receptor related protein associated protein 1)
- GNPAT (glyceronephosphate O-acyltransferase)
- FANCG (FA complementation group G)
- PEX1 (peroxisomal biogenesis factor 1)
- ALCAM (activated leukocyte cell adhesion molecule)
- OPTN (optineurin)
- KLHL21 (kelch like family member 21)
- ARRB2 (arrestin beta 2)
- SMC1A (structural maintenance of chromosomes 1A)
- CCL5 (C-C motif chemokine ligand 5)
- INO80B (INO80 complex subunit B)
- CREG1 (cellular repressor of E1A stimulated genes 1)
- EIF4E (eukaryotic translation initiation factor 4E)
- PYCR1 (pyrroline-5-carboxylate reductase 1)
- CILK1 (ciliogenesis associated kinase 1)
